# nanog

Organism: Homo sapiens
Source: Harmonizome dataset GeneRIF Biological Term Annotations
Set type: biological term
Association: gene-biological term associations from literature-supported statements describing functions of genes
Measurement: association by literature curation

Nanog homeobox.  (NCBI Entrez Gene Database, 79923)

Genes (59):
SLC22A2 SOX3 ENG DNMT1 CTNNBIP1 CD24 BMI1 NANOG POU5F1 LIN28A PBX1 AKT1 NODAL TRG-CCC1-1 MSTN NANOGP8 IGF1R GDF3 SMAD3 SMAD1 SEMA6A MET FUT4 PRKCD AR
CD59 PROM1 SMAD2 ABCB1 LGR5 SMAD5 ICAM1 MIR134 PTK2 DAZL FZD9 PDCD4 TRIM8 CXCR4 TBXT PAX6 CD44 BMP4 HSP90AB1 GDF11 L1TD1 SOX2 POU5F1B GLI1 KLF4
PIN1 MIR21 PRKCE PDPN FOXP1 ESRRB TP53 STAT3 PRKCA
